Gene list: sin3a
Organism: Homo sapiens
Source: Harmonizome dataset GeneRIF Biological Term Annotations
Set type: biological term
Association: gene-biological term associations from literature-supported statements describing functions of genes
Measurement: association by literature curation
SIN3 transcription regulator family member A. The protein encoded by this gene is a transcriptional regulatory protein. It contains paired amphipathic helix (PAH) domains, which are important for protein-protein interactions and may mediate repression by the Mad-Max complex. [provided by RefSeq, Jul 2008] (NCBI Entrez Gene Database, 25942)

Genes (14):
AHR, CFTR, COPS2, ESR1, GFAP, GON4L, HDAC1, MIR138-1, NR0B2, PRMT1, RUNX1, SIN3A, STAT3, YY1
